Term: migraine with aura
Species: Homo sapiens
Database: DISEASES (Jensen lab), knowledge channel; confidence from 1 to 5
Description: A migraine characterized by migraine headache which is preceded or accompanied by a transient focal neurological phenomenon.
Identifier: DOID:10024
Synonyms: acute onset aura migraine; basilar artery migraine; basilar migraine; basilar migraines; basilar type migraine; Classical Migraine
Parent terms: is a migraine
Child terms with annotated genes: familial hemiplegic migraine (4)

Genes annotated directly: confidence 5, MedlinePlus (4):
- PRRT2 (proline rich transmembrane protein 2)
- CACNA1A (calcium voltage-gated channel subunit alpha1 A)
- SCN1A (sodium voltage-gated channel alpha subunit 1)
- ATP1A2 (ATPase Na+/K+ transporting subunit alpha 2)
